Organism: Xenopus tropicalis
Source: Alliance of Genome Resources disease annotations
Evidence codes: IEA electronic annotation

Associated genes (1):
- psmb7.2 (proteasome subunit beta 7): implicated via orthology, IEA based on PSMB10 (Hsa)

Disease: immunodeficiency 121
A severe combined immunodeficiency that is characterized by T-, B-, NK+/- severe combined immunodeficiency associated with failure to thrive, erythrodermia, diarrhea, and alopecia and that has material basis in heterozygous mutation in the PSMB10 gene on chromosome 16q22.
Identifier: DOID:0061087
Synonyms: IMD121; immunodeficiency 121 with autoinflammation
Parent terms: is a autosomal dominant disease; is a severe combined immunodeficiency
